Relations of Homo sapiens LMO4 in curated interaction databases, through Pathway Commons

LMO4 interacts with AARD (IntAct/BioGRID) [PMID 32296183]; ABI2 (IntAct/BioGRID) [PMID 32296183]; ADAMTSL4 (IntAct/BioGRID) [PMID 32296183]; AMOT (IntAct/BioGRID) [PMID 25416956]; AMOTL2 (IntAct/BioGRID) [PMID 25416956]; ARNT2 (IntAct/BioGRID) [PMID 32296183]; BANP (IntAct/BioGRID) [PMID 25416956, 32296183]; BBS2 (IntAct/BioGRID) [PMID 32296183]; BCAS2 (IntAct/BioGRID) [PMID 32296183]; BCL9 (BioGRID) [PMID 24981860]; BCL9L (BioGRID) [PMID 24981860]; BIRC7 (IntAct/BioGRID) [PMID 32296183]; BRCA1 (BIND/DIP/BioGRID/HPRD) [PMID 11751867, 12925972]; CALCOCO2 (IntAct/BioGRID) [PMID 25416956]; CASP9 (IntAct) [PMID 25519916]; CCDC102B (IntAct/BioGRID) [PMID 25416956, 32296183]; CCDC120 (IntAct/BioGRID) [PMID 32296183]; CEP170P1 (IntAct/BioGRID) [PMID 25416956]; COG6 (IntAct/BioGRID) [PMID 32296183]; CRNN (IntAct/BioGRID) [PMID 32296183]; CRYBB2 (IntAct/BioGRID) [PMID 32296183]; CSNK2B (IntAct/BioGRID) [PMID 21900206]; CTBP1 (DIP) [PMID 11751867]; CTBP2 (IntAct/BioGRID) [PMID 32296183]; CYSRT1 (IntAct/BioGRID) [PMID 32296183].
LMO4 interacts with DDB1 (BIND/IntAct/BioGRID) [PMID 15231748]; DEAF1 (BioGRID) [PMID 11751867]; DES (IntAct/BioGRID) [PMID 32296183]; ECM1 (IntAct/BioGRID) [PMID 32296183]; ERCC6L (IntAct/BioGRID) [PMID 25416956]; ERG (IntAct/BioGRID) [PMID 35140242]; ESR1 (BioGRID) [PMID 16288053]; EXOSC8 (IntAct/BioGRID) [PMID 32296183]; FAM228A (IntAct/BioGRID) [PMID 32296183]; FHL3 (IntAct/BioGRID) [PMID 32296183]; GABPB1 (IntAct/BioGRID) [PMID 25416956, 32296183]; GADD45A (IntAct/BioGRID) [PMID 21900206]; GOLGA2 (IntAct/BioGRID) [PMID 25416956, 32296183]; GOLGA6L9 (IntAct/BioGRID) [PMID 32296183]; GRHL2 (IntAct/BioGRID) [PMID 25416956, 31515488, 32296183]; GSK3B (IntAct/BioGRID) [PMID 21900206]; HDAC1 (BioGRID) [PMID 16288053]; HDAC2 (BioGRID) [PMID 16288053]; HELT (IntAct/BioGRID) [PMID 32296183]; HGS (IntAct/BioGRID) [PMID 32296183]; HNRNPH1 (BioGRID) [PMID 26760575]; HSF2BP (IntAct/BioGRID) [PMID 32296183]; ID3 (IntAct/BioGRID) [PMID 32296183]; IDI2 (IntAct/BioGRID) [PMID 26186194, 28514442, 33961781]; IFITM3 (IntAct/BioGRID) [PMID 30833792].
LMO4 interacts with IKZF1 (IntAct/BioGRID) [PMID 32296183]; IKZF3 (IntAct/BioGRID) [PMID 32296183]; IL6ST (BioGRID) [PMID 15677447]; ISL2 (BioGRID) [PMID 24981860, 33961781]; ITSN1 (IntAct/BioGRID/HPRD) [PMID 15231748, 35914814]; JAK1 (BioGRID) [PMID 15677447]; JAK2 (BioGRID) [PMID 15677447]; KANK2 (IntAct/BioGRID) [PMID 25416956, 32296183]; KATNBL1 (IntAct/BioGRID) [PMID 32296183]; KIAA1958 (IntAct/BioGRID) [PMID 25416956, 32296183]; KIF3B (IntAct/BioGRID/HPRD) [PMID 15231748]; KPNA1 (BIND/IntAct/BioGRID/HPRD) [PMID 15231748]; KRT15 (IntAct/BioGRID) [PMID 25416956, 32296183]; KRT31 (IntAct/BioGRID) [PMID 25416956, 32296183]; KRT33B (IntAct/BioGRID) [PMID 32296183]; KRT34 (IntAct/BioGRID) [PMID 32296183]; KRT38 (IntAct/BioGRID) [PMID 32296183]; KRT39 (IntAct/BioGRID) [PMID 32296183]; KRT40 (IntAct/BioGRID) [PMID 25416956]; KRT74 (IntAct/BioGRID) [PMID 32296183]; KRT75 (IntAct/BioGRID) [PMID 32296183]; KRT76 (IntAct/BioGRID) [PMID 32296183]; KRTAP11-1 (IntAct/BioGRID) [PMID 32296183]; KRTAP3-1 (IntAct/BioGRID) [PMID 32296183]; KYNU (IntAct/BioGRID) [PMID 32296183].
LMO4 interacts with L3MBTL3 (IntAct/BioGRID) [PMID 32296183]; LASP1 (IntAct/BioGRID) [PMID 32296183]; LDB1 (BIND/IntAct/BioGRID/HPRD) [PMID 9736723, 11751867, 12727888, 12925972, 15231748, 24981860 and 2 more]; LDB2 (IntAct/DIP/BioGRID/HPRD) [PMID 11751867, 15231748, 18330356, 20211142, 32296183]; LHX4 (IntAct/BioGRID) [PMID 24981860, 35140242]; LHX8 (IntAct/BioGRID) [PMID 35140242]; LMO1 (BioGRID) [PMID 33961781]; LMO2 (IntAct/BioGRID) [PMID 32296183]; LZTS1 (IntAct/BioGRID) [PMID 32296183]; MCCD1 (IntAct/BioGRID) [PMID 32296183]; MERTK (BIND/HPRD) [PMID 15231748]; METTL27 (IntAct/BioGRID) [PMID 32296183]; MID2 (IntAct/BioGRID) [PMID 32296183]; MOV10 (BioGRID) [PMID 22658674]; MTA1 (BioGRID) [PMID 16288053]; MTUS2 (IntAct/BioGRID) [PMID 30886144, 32296183]; MYOD1 (IntAct/BioGRID) [PMID 32296183]; MYOZ3 (IntAct/BioGRID) [PMID 32296183]; N4BP3 (IntAct/BioGRID) [PMID 32296183]; NFKBID (IntAct/BioGRID) [PMID 32296183]; NFYC (IntAct/BioGRID) [PMID 20936779, 32296183]; NHLH1 (HPRD) [PMID 12878195]; NME4 (IntAct/BioGRID) [PMID 32296183]; NONO (IntAct/BioGRID) [PMID 25416956]; NRF1 (IntAct/BioGRID) [PMID 32296183].
LMO4 interacts with NXF1 (BioGRID) [PMID 22658674]; ORC6 (BioGRID) [PMID 24981860]; PCNA (IntAct) [PMID 26030842]; PDE4DIP (IntAct/BioGRID) [PMID 25416956, 31515488]; PELO (IntAct/BioGRID) [PMID 32296183]; PER2 (IntAct/BioGRID) [PMID 32296183]; PITPNB (IntAct/BioGRID/HPRD) [PMID 15231748]; PLK1 (IntAct/BioGRID) [PMID 21900206]; PPARG (BioGRID) [PMID 19020036]; PTPN11 (BioGRID) [PMID 15677447]; PYGO1 (IntAct/BioGRID) [PMID 24981860]; QRICH1 (IntAct/BioGRID) [PMID 32296183]; RBAK (IntAct/BioGRID) [PMID 32296183]; RBBP8 (BIND/IntAct/BioGRID/HPRD) [PMID 11751867, 12925972, 25416956, 26387952]; RBPMS (IntAct/BioGRID) [PMID 25416956]; RCN1 (IntAct/BioGRID) [PMID 32296183]; REDIC1 (IntAct/BioGRID) [PMID 32296183]; REL (IntAct) [PMID 30886144]; RNF8 (IntAct/BioGRID) [PMID 32296183]; ROPN1 (IntAct/BioGRID) [PMID 32296183]; RPS6KA6 (IntAct/BioGRID) [PMID 21900206]; RSPH6A (IntAct/BioGRID) [PMID 32296183]; SAXO4 (IntAct/BioGRID) [PMID 32296183]; SEC24D (IntAct/BioGRID/HPRD) [PMID 15231748]; SEC61B (HPRD) [PMID 15231748].
LMO4 interacts with SLC15A2 (IntAct/BioGRID) [PMID 32296183]; SMAD4 (IntAct/BioGRID) [PMID 25416956, 25502805, 31515488, 32296183]; SMAD9 (BIND/IntAct/BioGRID/HPRD) [PMID 15231748]; SOCS3 (BioGRID) [PMID 15677447]; SSBP2 (IntAct/BioGRID) [PMID 24981860, 26186194, 28514442, 33961781]; SSBP3 (IntAct/BioGRID) [PMID 24981860, 26186194, 28514442, 30833792, 33961781]; SSBP4 (IntAct/BioGRID) [PMID 26186194, 28514442, 33961781]; STAT5B (IntAct/BioGRID) [PMID 32296183]; SUOX (IntAct/BioGRID) [PMID 32296183]; TCF21 (IntAct/BioGRID/HPRD) [PMID 15231748]; TCF4 (IntAct/BioGRID) [PMID 25416956, 32296183]; TEX14 (IntAct/BioGRID) [PMID 32296183]; TFIP11 (IntAct/BioGRID) [PMID 25416956, 32296183]; TINAGL1 (BIND/IntAct/BioGRID/HPRD) [PMID 15231748]; TLE5 (IntAct/BioGRID) [PMID 25416956, 32296183]; TNFSF11 (IntAct/BioGRID) [PMID 21900206]; TP53BP2 (IntAct/BioGRID) [PMID 25416956]; TRAF5 (IntAct/BioGRID) [PMID 32296183]; TRIM27 (IntAct/BioGRID) [PMID 32296183]; TRIM54 (IntAct/BioGRID) [PMID 32296183]; TSEN15 (IntAct/BioGRID/HPRD) [PMID 15231748]; TTLL7 (IntAct/BioGRID) [PMID 32296183]; UBQLN2 (IntAct/BioGRID) [PMID 32296183]; VMAC (IntAct/BioGRID) [PMID 32296183]; VPS52 (IntAct/BioGRID) [PMID 25416956].
LMO4 interacts with WASHC1 (BioGRID) [PMID 32296183]; ZBTB43 (IntAct/BioGRID) [PMID 25416956]; ZMYND12 (IntAct/BioGRID) [PMID 32296183]; ZNF135 (IntAct/BioGRID) [PMID 32296183]; ZNF202 (IntAct/BioGRID) [PMID 32296183]; ZNF213 (IntAct/BioGRID) [PMID 32296183]; ZNF397 (IntAct/BioGRID) [PMID 25416956]; ZNF410 (IntAct/BioGRID) [PMID 32296183]; ZNF467 (IntAct/BioGRID) [PMID 32296183]; ZNF675 (BIND/IntAct/BioGRID/HPRD) [PMID 15231748].
LMO4 is in a complex with BRCA1 (CORUM) [PMID 11751867]; CREB1 (CORUM) [PMID 16899735]; IL6ST (CORUM) [PMID 15677447]; JAK1 (CORUM) [PMID 15677447]; LDB1 (CORUM) [PMID 11751867]; PTPN11 (CORUM) [PMID 15677447]; RBBP8 (CORUM) [PMID 11751867]; SOCS3 (CORUM) [PMID 15677447].